GO term: very long-chain fatty acid metabolic process
Species: Danio rerio
Database: Gene Ontology annotations
Description: The chemical reactions and pathways involving a very long-chain fatty acid. A very long-chain fatty acid has an aliphatic tail containing more than 22 carbons.
Identifier: GO:0000038
Synonyms: very long chain fatty acid metabolic process; very-long-chain fatty acid metabolic process; very-long-chain fatty acid metabolism
Parent terms: is a fatty acid metabolic process
Child terms with annotated genes: very long-chain fatty acid catabolic process (2); very long-chain fatty acid biosynthetic process (10)
Aspect: biological process
Evidence codes: IEA electronic annotation; IMP mutant phenotype

Genes annotated directly (2):
- abcd1 (ATP binding cassette subfamily D member 1): acts upstream of or within, IMP PMID:28911205 | involved in, IMP PMID:28911205; IEA
- abcd2 (ATP binding cassette subfamily D member 2): involved in, IEA

Further genes annotated to more specific terms (11):
abcd4, elovl1b, elovl2, elovl6, elovl7a, elovl8b, hacd1, hacd3, hacd4, tecrb, tecrl2a
